Organism: Mus musculus
Source: miEAA, GO Annotations indirect mature

microRNAs (23):
- mmu-miR-1264-3p
- mmu-miR-149-5p
- mmu-miR-17-5p
- mmu-miR-181a-5p
- mmu-miR-1969
- mmu-miR-24-3p
- mmu-miR-3062-5p
- mmu-miR-3064-3p
- mmu-miR-3068-5p
- mmu-miR-340-5p
- mmu-miR-344f-3p
- mmu-miR-34b-5p
- mmu-miR-362-5p
- mmu-miR-425-5p
- mmu-miR-466b-3p
- mmu-miR-466c-3p
- mmu-miR-466m-3p
- mmu-miR-466o-3p
- mmu-miR-466p-3p
- mmu-miR-5098
- mmu-miR-693-5p
- mmu-miR-694
- mmu-miR-758-3p

microRNA set: histone H4-K16 acetylation (GO:0043984)
